Transcription factor: MYPOP (Myb related transcription factor, partner of profilin)
Species: Homo sapiens
Database: ChEA3 tissue library, other lower GI
Content: genes co-expressed with the factor in samples of this tissue

Co-expressed genes (300):
HPS1, TMEM250, TSC22D4, SLC39A13, SIDT2, ZYX, TRAF7, CYB5R3, CDC42EP1, PLPPR2, FBLIM1, EVI5L, HSPB6, ZFAND3, PTPN23, PIP5K1C, REXO1, DAPK3, EHD2, BCAR1, SLC9A1, EEIG1, ERF, CLPTM1, ATN1,
ULK1, DLGAP4, ZNF777, AEBP1, PDLIM7, PDLIM1, NSMF, GAA, MED15, GRINA, WIZ, NCLN, OTUD5, ZNF358, NCOR2, TEAD3, LIMS2, SCAF1, VEGFB, MEF2D, GATAD2A, MBOAT7, USP20, PPP1R12C, RCN3,
BCL9L, GPC1, SORBS3, CIC, CSNK1G2, PRKACA, ABHD4, CTIF, SETD1A, HLX, SDF4, GLIS2, MGRN1, C11orf24, ZDHHC8, SRF, CRAT, INTS15, MAP7D1, EHD1, SH3GL1, KHSRP, SZRD1, STRN4, PFN1,
CAMTA2, MARK4, PC, PLCD3, SCAP, EMD, SP2, MXRA8, ZER1, CHERP, NECTIN2, ARHGDIA, DVL1, TMEM94, AGPAT1, PSKH1, ATG9A, COMT, PPP6R1, SLC27A3, GPSM1, GLMP, GIT1, SCYL1, SNX8,
IDUA, SGSH, CCDC106, MEGF8, GSK3A, SLX9, AP2M1, RAVER1, CBX4, PHF1, VASN, CTU1, TP53I11, SMPD1, OGFR, SDC3, SETD1B, MAPK3, BAG6, C11orf68, ATG2A, BTBD2, LGALS3BP, PDK2, SSC5D,
MYL9, VPS18, IRF2BP1, MRGPRF, LTBP3, CSK, CENPT, RAD23A, ECE1, NLGN2, LRRC14, PLXNB2, CEP170B, RASD2, PBXIP1, TMEM198, PLEC, AGAP3, TFE3, RAB5C, FXR2, MAPKAPK2, PRR12, ABCD1, SIGMAR1,
TSPAN9, TLE2, BRAT1, IRAK1, TMEM115, UBALD1, MEIS3, NRSN2, NDUFV1, TLE5, AHDC1, VWA1, EFEMP2, CD99L2, RARA, TMEM200B, PPARD, PLXNA1, NAGLU, TRIM8, KLHL25, MXD4, ZNF784, LMF2, SHC1,
FBRSL1, USP36, HCFC1, SHISA5, SEPTIN9, NACC1, FAAP100, TNFRSF1A, CALM3, UBE2I, CIZ1, KRABD3, MYADM, CAPZB, KDM6B, B4GALT2, USP5, DBN1, RPL13AP5, CFL1, NAB2, DGCR2, PLD3, ARHGAP1, UBE2M,
FHL3, STK40, BMP1, ATF4, OAF, RPS6KA4, CHPF2, CDC42EP4, C17orf100, STX4, DENND2B, CARM1, PCOLCE, MRC2, GTPBP6, CTC-756D1.1, FBLN1, NFIX, ZBTB7A, FBRS, KIAA2013, NBL1, PTMS, SREBF1, COL6A1,
CTBP1, NCDN, RP11-460E7.8, ATP2B3, MLF2, GNA11, ZNF598, ZBTB4, CST3, MBD6, CCDC92, ZC3H18, TOLLIP, ENG, BIN1, TRIP10, MTSS2, CAMKK1, PXN, MLLT1, LTBP4, GNA12, LRFN3, AP5Z1, RAB11B,
CD99, TMEM259, CDIP1, CDIPT, ADGRE5, EML3, BAX, ADGRA2, DAGLA, MAP1A, TOR4A, TGFB1, COLGALT1, SLC6A8, ADAMTS7, EDC3, INTS1, DUSP8P5, SLC52A2, FNDC4, PLIN3, NDOR1, IKBKG, CAVIN1, TAX1BP3,
CLSTN1, ZC3H3, CBX6, HNRNPA1P43, RNF44, SLC1A5, PACS1, KANK2, ZDHHC14, RNF187, PKN1, GNAI2, CD248, ITPKC, SAMD1, TGFB1I1, RAB35, ZMIZ1, UBXN6, ADAMTSL5, YKT6, RILP, CTDSP1, PPP2R5D, CRTC1
